Organism: Arabidopsis thaliana
Source: Gene Ontology annotations
Aspect: biological process
Evidence codes: IBA biological aspect of ancestor; IEA electronic annotation; IMP mutant phenotype; NAS non-traceable author statement

Genes annotated directly (4):
- AT2G30660 (ATP-dependent caseinolytic (Clp) protease/crotonase family protein): involved in, IBA; IEA
- AT4G20930 (6-phosphogluconate dehydrogenase family protein): involved in, IBA; IEA
- CHY1 (beta-hydroxyisobutyryl-CoA hydrolase 1): acts upstream of or within, IMP PMID:11404361 | involved in, NAS PMID:11404361; IBA; IEA
- AT2G30650 (ATP-dependent caseinolytic (Clp) protease/crotonase family protein): involved in, IBA; IEA

Genes annotated directly: involved in, IBA (6):
- ALDH6B2 (aldehyde dehydrogenase 6B2)
- AT1G06550 (ATP-dependent caseinolytic (Clp) protease/crotonase family protein)
- AT3G24360 (ATP-dependent caseinolytic (Clp) protease/crotonase family protein)
- AT3G60510 (ATP-dependent caseinolytic (Clp) protease/crotonase family protein)
- AT4G13360 (ATP-dependent caseinolytic (Clp) protease/crotonase family protein)
- AT4G31810 (ATP-dependent caseinolytic (Clp) protease/crotonase family protein)

Genes annotated directly: involved in, IEA (4):
BCAT-1 AT4G29120 AT1G71170 AT1G71180

GO term: L-valine catabolic process
The chemical reactions and pathways resulting in the breakdown of L-valine.
Identifier: GO:0006574
Synonyms: valine breakdown; valine catabolism; valine degradation
Parent terms: is a branched-chain amino acid catabolic process; is a proteinogenic amino acid catabolic process
